Disease: Norman-Roberts syndrome
Species: Danio rerio
Database: Alliance of Genome Resources disease annotations
Description: A lissencephaly that has material basis in homozygous mutation in the gene encoding reelin (RELN) on chromosome 7q22.
Identifier: DOID:0060902
Synonyms: LIS2; lissencephaly 2; lissencephaly 2 (Norman-Roberts type); lissencephaly syndrome, Norman-Roberts type; Norman-Roberts lissencephaly syndrome
Parent terms: is a lissencephaly; is a autosomal recessive disease; is a syndrome
Evidence codes: IEA electronic annotation

Associated genes (1):
- reln (reelin): implicated via orthology, IEA based on RELN (Hsa)
